Organism: Schizosaccharomyces pombe
Source: Gene Ontology annotations
Aspect: molecular function
Evidence codes: IEA electronic annotation

Genes annotated directly: enables, IEA (4):
- SPOM_SPAPB24D3.08C (NADP-dependent oxidoreductase)
- erg4 (C-24(28) sterol reductase Erg4)
- erg24 (C-14 sterol reductase Erg24)
- etr1 (enoyl-acyl-carrier-protein reductase etr1)

Further genes annotated to more specific terms (10):
- dfg10 (steroid dehydrogenase)
- dus4 (tRNA dihydrouridine synthase Dus4)
- dus3 (tRNA dihydrouridine synthase Dus3)
- met8 (siroheme synthase)
- osm1 (fumerate reductase)
- dus1 (tRNA dihydrouridine synthase Dus1)
- fas1 (fatty acid synthase beta subunit Fas1)
- tsc13 (enoyl reductase)
- dus2 (tRNA dihydrouridine synthase Dus2)
- tyr1 (NADP-dependent prephenate dehydrogenase Tyr1)

GO term: oxidoreductase activity, acting on the CH-CH group of donors, NAD or NADP as acceptor
Catalysis of an oxidation-reduction (redox) reaction in which a CH-CH group acts as a hydrogen or electron donor and reduces NAD or NADP.
Identifier: GO:0016628
Parent terms: is a oxidoreductase activity, acting on the CH-CH group of donors
Child terms with annotated genes: Delta24(24-1) sterol reductase activity (1); prephenate dehydrogenase (NADP+) activity (1); prephenate dehydrogenase (NAD+) activity (1); fumarate reductase (NADH) activity (1); enoyl-[acyl-carrier-protein] reductase [NAD(P)H] activity (2); trans-2-enoyl-CoA reductase (NADPH) activity (1); precorrin-2 dehydrogenase activity (1); Delta14-sterol reductase activity (1); very-long-chain enoyl-CoA reductase activity (1); RNA dihydrouridine synthase activity (4); polyprenal reductase activity (1)
